Gene list: increased systemic arterial systolic blood pressure
Species: Mus musculus (genes given as human orthologs)
Database: Harmonizome dataset MPO Gene-Phenotype Associations
Description: abnormal increase in the pressure in the arteries as the heart contracts and pumps blood into the arteries (Mammalian Phenotype Ontology, MP_0006144)
Link: http://www.informatics.jax.org/searches/Phat.cgi?id=MP:0006144
Set type: phenotype
Association: gene-phenotype associations from phenotyping studies of knockout mice
Measurement: association by various assays depending on phenotype

Genes (58):
ABCC9, ACE2, ADD2, ADIPOQ, ADORA2B, AGTR1, AGTR2, AGTRAP, ASL, CACNB3, CD47, CDKN1C, COL3A1, CORIN, CTSA, CYP11B2, CYP4A11, DLL1, DRD2, DRD3, DRD5, ELN, FKBP1B, FSTL3, GSE1,
GUCY1A1, GUCY1B1, HRAS, IDUA, IGF1, IRS1, IRS2, KCNK6, KCNN4, KRAS, NCALD, NOS2, NOS3, NPR1, NR3C1, PDC, POMC, PRKG1, PTGS2, RAMP1, RAMP2, RNLS, SCNN1B, SIRT3, SLC2A8,
SLC4A5, SLC6A18, SOX13, TGFB1, TLR5, VDR, WNK1, XBP1
